Organism: Homo sapiens
Source: miEAA, MNDR precursor

microRNAs (541):
hsa-let-7a-1 hsa-let-7a-2 hsa-let-7a-3 hsa-let-7b hsa-let-7c hsa-let-7d hsa-let-7e hsa-let-7f-1 hsa-let-7f-2 hsa-let-7g hsa-let-7i hsa-mir-1-1 hsa-mir-1-2 hsa-mir-100 hsa-mir-101-1 hsa-mir-101-2 hsa-mir-103a-1 hsa-mir-103a-2 hsa-mir-103b-1 hsa-mir-103b-2 hsa-mir-105-1 hsa-mir-105-2 hsa-mir-106a hsa-mir-106b hsa-mir-107
hsa-mir-10a hsa-mir-10b hsa-mir-1179 hsa-mir-1180 hsa-mir-1181 hsa-mir-1183 hsa-mir-1202 hsa-mir-1207 hsa-mir-122 hsa-mir-1224 hsa-mir-1227 hsa-mir-1228 hsa-mir-1229 hsa-mir-1231 hsa-mir-1233-1 hsa-mir-1233-2 hsa-mir-1234 hsa-mir-1236 hsa-mir-124-1 hsa-mir-124-2 hsa-mir-124-3 hsa-mir-1245a hsa-mir-1245b hsa-mir-1246 hsa-mir-1247
hsa-mir-1249 hsa-mir-1256 hsa-mir-1258 hsa-mir-125a hsa-mir-125b-1 hsa-mir-125b-2 hsa-mir-126 hsa-mir-1260a hsa-mir-1266 hsa-mir-127 hsa-mir-1271 hsa-mir-1273c hsa-mir-1275 hsa-mir-128-1 hsa-mir-128-2 hsa-mir-1285-1 hsa-mir-1285-2 hsa-mir-1286 hsa-mir-1287 hsa-mir-129-1 hsa-mir-129-2 hsa-mir-1290 hsa-mir-1293 hsa-mir-1296 hsa-mir-1297
hsa-mir-1299 hsa-mir-1301 hsa-mir-1302-1 hsa-mir-1302-2 hsa-mir-1302-3 hsa-mir-1302-4 hsa-mir-1302-5 hsa-mir-1302-6 hsa-mir-1302-7 hsa-mir-1302-8 hsa-mir-1303 hsa-mir-1305 hsa-mir-130a hsa-mir-130b hsa-mir-132 hsa-mir-1322 hsa-mir-1323 hsa-mir-133a-1 hsa-mir-133a-2 hsa-mir-134 hsa-mir-135a-1 hsa-mir-135a-2 hsa-mir-135b hsa-mir-136 hsa-mir-137
hsa-mir-138-1 hsa-mir-138-2 hsa-mir-139 hsa-mir-140 hsa-mir-141 hsa-mir-142 hsa-mir-143 hsa-mir-144 hsa-mir-145 hsa-mir-1469 hsa-mir-146a hsa-mir-146b hsa-mir-1471 hsa-mir-147a hsa-mir-147b hsa-mir-148a hsa-mir-148b hsa-mir-149 hsa-mir-150 hsa-mir-151a hsa-mir-151b hsa-mir-152 hsa-mir-153-1 hsa-mir-153-2 hsa-mir-154
hsa-mir-155 hsa-mir-15a hsa-mir-15b hsa-mir-16-1 hsa-mir-16-2 hsa-mir-17 hsa-mir-181a-1 hsa-mir-181a-2 hsa-mir-181b-1 hsa-mir-181b-2 hsa-mir-181c hsa-mir-181d hsa-mir-182 hsa-mir-1827 hsa-mir-183 hsa-mir-184 hsa-mir-185 hsa-mir-186 hsa-mir-187 hsa-mir-188 hsa-mir-18a hsa-mir-18b hsa-mir-1909 hsa-mir-190a hsa-mir-190b
hsa-mir-191 hsa-mir-1915 hsa-mir-192 hsa-mir-193a hsa-mir-193b hsa-mir-194-1 hsa-mir-194-2 hsa-mir-195 hsa-mir-196a-1 hsa-mir-196a-2 hsa-mir-196b hsa-mir-197 hsa-mir-198 hsa-mir-199a-1 hsa-mir-199a-2 hsa-mir-199b hsa-mir-19a hsa-mir-19b-1 hsa-mir-19b-2 hsa-mir-200a hsa-mir-200b hsa-mir-200c hsa-mir-202 hsa-mir-204 hsa-mir-205
hsa-mir-206 hsa-mir-208a hsa-mir-208b hsa-mir-20a hsa-mir-20b hsa-mir-21 hsa-mir-210 hsa-mir-211 hsa-mir-2110 hsa-mir-212 hsa-mir-214 hsa-mir-215 hsa-mir-216a hsa-mir-216b hsa-mir-217 hsa-mir-218-1 hsa-mir-218-2 hsa-mir-22 hsa-mir-221 hsa-mir-222 hsa-mir-223 hsa-mir-224 hsa-mir-2355 hsa-mir-23a hsa-mir-23b
hsa-mir-24-1 hsa-mir-24-2 hsa-mir-25 hsa-mir-26a-1 hsa-mir-26a-2 hsa-mir-26b hsa-mir-27a hsa-mir-27b hsa-mir-28 hsa-mir-2861 hsa-mir-296 hsa-mir-297 hsa-mir-298 hsa-mir-299 hsa-mir-29a hsa-mir-29b-1 hsa-mir-29b-2 hsa-mir-29c hsa-mir-300 hsa-mir-301a hsa-mir-301b hsa-mir-302a hsa-mir-302b hsa-mir-302c hsa-mir-302d
hsa-mir-302e hsa-mir-302f hsa-mir-30a hsa-mir-30b hsa-mir-30c-1 hsa-mir-30c-2 hsa-mir-30d hsa-mir-30e hsa-mir-31 hsa-mir-3130-1 hsa-mir-3130-2 hsa-mir-3148 hsa-mir-3151 hsa-mir-3179-1 hsa-mir-3179-2 hsa-mir-3179-3 hsa-mir-3186 hsa-mir-3196 hsa-mir-32 hsa-mir-320a hsa-mir-320b-1 hsa-mir-320b-2 hsa-mir-320c-1 hsa-mir-320c-2 hsa-mir-320d-1
hsa-mir-320d-2 hsa-mir-320e hsa-mir-323a hsa-mir-323b hsa-mir-324 hsa-mir-325 hsa-mir-326 hsa-mir-328 hsa-mir-329-1 hsa-mir-329-2 hsa-mir-330 hsa-mir-331 hsa-mir-335 hsa-mir-337 hsa-mir-338 hsa-mir-339 hsa-mir-33a hsa-mir-33b hsa-mir-340 hsa-mir-342 hsa-mir-345 hsa-mir-346 hsa-mir-34a hsa-mir-34b hsa-mir-34c
hsa-mir-361 hsa-mir-362 hsa-mir-363 hsa-mir-365a hsa-mir-365b hsa-mir-367 hsa-mir-369 hsa-mir-370 hsa-mir-371a hsa-mir-372 hsa-mir-373 hsa-mir-374a hsa-mir-374b hsa-mir-376a-1 hsa-mir-376a-2 hsa-mir-376b hsa-mir-376c hsa-mir-377 hsa-mir-378a hsa-mir-378b hsa-mir-378c hsa-mir-378d-1 hsa-mir-378d-2 hsa-mir-378e hsa-mir-378f
hsa-mir-378g hsa-mir-378h hsa-mir-378i hsa-mir-379 hsa-mir-381 hsa-mir-382 hsa-mir-383 hsa-mir-384 hsa-mir-3940 hsa-mir-409 hsa-mir-410 hsa-mir-411 hsa-mir-421 hsa-mir-422a hsa-mir-423 hsa-mir-424 hsa-mir-425 hsa-mir-4257 hsa-mir-429 hsa-mir-4306 hsa-mir-431 hsa-mir-432 hsa-mir-433 hsa-mir-448 hsa-mir-449a
hsa-mir-449b hsa-mir-449c hsa-mir-450a-1 hsa-mir-450a-2 hsa-mir-450b hsa-mir-451a hsa-mir-451b hsa-mir-452 hsa-mir-454 hsa-mir-455 hsa-mir-483 hsa-mir-484 hsa-mir-485 hsa-mir-487a hsa-mir-487b hsa-mir-488 hsa-mir-489 hsa-mir-490 hsa-mir-491 hsa-mir-492 hsa-mir-493 hsa-mir-494 hsa-mir-495 hsa-mir-497 hsa-mir-498
hsa-mir-499a hsa-mir-499b hsa-mir-500a hsa-mir-500b hsa-mir-501 hsa-mir-502 hsa-mir-503 hsa-mir-504 hsa-mir-505 hsa-mir-506 hsa-mir-507 hsa-mir-508 hsa-mir-509-1 hsa-mir-509-2 hsa-mir-509-3 hsa-mir-510 hsa-mir-511 hsa-mir-512-1 hsa-mir-512-2 hsa-mir-513a-1 hsa-mir-513a-2 hsa-mir-513b hsa-mir-513c hsa-mir-514a-1 hsa-mir-514a-2
hsa-mir-514a-3 hsa-mir-515-1 hsa-mir-515-2 hsa-mir-516a-1 hsa-mir-516a-2 hsa-mir-516b-1 hsa-mir-516b-2 hsa-mir-517a hsa-mir-517c hsa-mir-518a-1 hsa-mir-518a-2 hsa-mir-518b hsa-mir-518c hsa-mir-518e hsa-mir-518f hsa-mir-519a-1 hsa-mir-519a-2 hsa-mir-519b hsa-mir-519c hsa-mir-519d hsa-mir-519e hsa-mir-520a hsa-mir-520b hsa-mir-520c hsa-mir-520d
hsa-mir-520e hsa-mir-520f hsa-mir-520g hsa-mir-520h hsa-mir-521-1 hsa-mir-521-2 hsa-mir-522 hsa-mir-523 hsa-mir-524 hsa-mir-525 hsa-mir-526a-1 hsa-mir-526a-2 hsa-mir-526b hsa-mir-527 hsa-mir-532 hsa-mir-539 hsa-mir-542 hsa-mir-544a hsa-mir-544b hsa-mir-545 hsa-mir-548a-1 hsa-mir-548a-2 hsa-mir-548a-3 hsa-mir-548b hsa-mir-548c
hsa-mir-548d-1 hsa-mir-548d-2 hsa-mir-550a-1 hsa-mir-550a-2 hsa-mir-550a-3 hsa-mir-550b-1 hsa-mir-550b-2 hsa-mir-551a hsa-mir-552 hsa-mir-557 hsa-mir-561 hsa-mir-564 hsa-mir-567 hsa-mir-569 hsa-mir-570 hsa-mir-571 hsa-mir-572 hsa-mir-574 hsa-mir-575 hsa-mir-577 hsa-mir-582 hsa-mir-583 hsa-mir-584 hsa-mir-589 hsa-mir-590
hsa-mir-591 hsa-mir-592 hsa-mir-593 hsa-mir-595 hsa-mir-596 hsa-mir-598 hsa-mir-599 hsa-mir-600 hsa-mir-601 hsa-mir-602 hsa-mir-603 hsa-mir-605 hsa-mir-608 hsa-mir-610 hsa-mir-611 hsa-mir-612 hsa-mir-614 hsa-mir-615 hsa-mir-616 hsa-mir-617 hsa-mir-619 hsa-mir-621 hsa-mir-622 hsa-mir-624 hsa-mir-625
hsa-mir-627 hsa-mir-628 hsa-mir-629 hsa-mir-630 hsa-mir-633 hsa-mir-635 hsa-mir-636 hsa-mir-637 hsa-mir-638 hsa-mir-641 hsa-mir-642a hsa-mir-642b hsa-mir-646 hsa-mir-647 hsa-mir-650 hsa-mir-652 hsa-mir-654 hsa-mir-655 hsa-mir-657 hsa-mir-658 hsa-mir-659 hsa-mir-660 hsa-mir-661 hsa-mir-662 hsa-mir-663a
hsa-mir-663b hsa-mir-668 hsa-mir-671 hsa-mir-675 hsa-mir-7-1 hsa-mir-7-2 hsa-mir-7-3 hsa-mir-708 hsa-mir-711 hsa-mir-718 hsa-mir-744 hsa-mir-758 hsa-mir-760 hsa-mir-765 hsa-mir-766 hsa-mir-767 hsa-mir-769 hsa-mir-873 hsa-mir-874 hsa-mir-885 hsa-mir-9-1 hsa-mir-9-2 hsa-mir-9-3 hsa-mir-922 hsa-mir-92a-1
hsa-mir-92a-2 hsa-mir-92b hsa-mir-93 hsa-mir-933 hsa-mir-935 hsa-mir-938 hsa-mir-941-1 hsa-mir-941-3 hsa-mir-941-4 hsa-mir-942 hsa-mir-944 hsa-mir-95 hsa-mir-96 hsa-mir-98 hsa-mir-99a hsa-mir-99b

microRNA set: Retinal degeneration
